Compound: NEMIRALISIB
Species: Homo sapiens
Database: DGIdb

Targets (6):
- AHSA1 (activator of HSP90 ATPase activity 1): TTD
- PIK3CA (phosphatidylinositol-4,5-bisphosphate 3-kinase catalytic subunit alpha): inhibitor; GuideToPharmacology
- KCNH2 (potassium voltage-gated channel subfamily H member 2): inhibitor; GuideToPharmacology
- PIK3CB (phosphatidylinositol-4,5-bisphosphate 3-kinase catalytic subunit beta): inhibitor; GuideToPharmacology
- PIK3CG (phosphatidylinositol-4,5-bisphosphate 3-kinase catalytic subunit gamma): inhibitor; GuideToPharmacology
- PIK3CD (phosphatidylinositol-4,5-bisphosphate 3-kinase catalytic subunit delta): inhibitor; ChEMBL, GuideToPharmacology
